# Geographic Atrophy

Organism: Rattus norvegicus
Source: Rat Genome Database disease ontology annotations
Evidence codes: ISO sequence orthology

A form of MACULAR DEGENERATION also known as dry macular degeneration marked by occurrence of a well-defined progressive lesion or atrophy in the central part of the RETINA called the MACULA LUTEA. It is distinguishable from WET MACULAR DEGENERATION in that the latter involves neovascular exudates.

Genes annotated directly (3):
- Ccr2 (C-C motif chemokine receptor 2): ISO PMID:24142887
- Ccl2 (C-C motif chemokine ligand 2): ISO PMID:24142887
- Htra1 (HtrA serine peptidase 1): ISO PMID:17426452

Identifier: DOID:9001427
Synonyms: Dry Macular Degeneration; Dry Macular Degenerations; Geographic Atrophies
Parent terms: is a macular degeneration
